# autosomal recessive nonsyndromic deafness 111

Organism: Homo sapiens
Source: Alliance of Genome Resources disease annotations
Evidence codes: IAGP association of genotype and phenotype; IEA electronic annotation

An autosomal recessive nonsyndromic deafness characterized by early-onset, moderate to severe sensorineural hearing loss with no vestibular involvement that has material basis in homozygous or compound heterozygous mutation in the MPZL2 gene on chromosome 11q23.33.

Associated genes (1):
- MPZL2 (myelin protein zero like 2): implicated, IAGP | implicated via orthology, IEA based on Mpzl2 (Mmu)

Identifier: DOID:0111640
Synonyms: autosomal recessive deafness 111; DFNB111; HEARING LOSS, AUTOSOMAL RECESSIVE 111; MPZL2-related condition
Parent terms: is a autosomal recessive nonsyndromic deafness
